Organism: Homo sapiens
Source: miEAA, NPInter mature

microRNAs (10):
hsa-miR-1267, hsa-miR-4267, hsa-miR-376a-3p, hsa-miR-1539, hsa-miR-191-3p, hsa-miR-376b-3p, hsa-miR-324-3p, hsa-miR-766-3p, hsa-miR-1207-3p, hsa-miR-615-3p

microRNA set: NKX2-5
